microRNA set: positive regulation of CD4-positive, CD25-positive, alpha-beta regulatory T cell differentiation (GO:0032831)
Species: Mus musculus
Database: miEAA, GO Annotations indirect mature

microRNAs (1):
mmu-miR-210-3p
